Organism: Mus musculus
Source: Gene Ontology annotations
Aspect: biological process
Evidence codes: IBA biological aspect of ancestor; IEA electronic annotation; ISO sequence orthology; ISS sequence or structural similarity

Genes annotated directly (8):
- Il12a (interleukin 12a): acts upstream of or within, ISO | involved in, IBA; IEA; ISO
- Il12b (interleukin 12b): acts upstream of or within, ISO | involved in, IBA; IEA; ISO
- Il12rb1 (interleukin 12 receptor, beta 1): acts upstream of or within, ISO | involved in, ISO
- Il12rb2 (interleukin 12 receptor, beta 2): acts upstream of or within, ISO | involved in, IEA; ISO
- Jak2 (Janus kinase 2): acts upstream of or within, ISO | involved in, ISS; IEA; ISO
- Plcb1 (phospholipase C, beta 1): involved in, ISS; IEA; ISO
- Stat4 (signal transducer and activator of transcription 4): involved in, ISO
- Tyk2 (tyrosine kinase 2): involved in, IEA; ISO

GO term: interleukin-12-mediated signaling pathway
The series of molecular signals initiated by interleukin-12 binding to its receptor on the surface of a target cell, and ending with the regulation of a downstream cellular process, e.g. transcription.
Identifier: GO:0035722
Synonyms: IL-12-mediated signaling pathway; interleukin-12-mediated signalling pathway
Parent terms: is a cytokine-mediated signaling pathway; part of cellular response to interleukin-12
